# Preauricular pit

Organism: Homo sapiens
Source: Human Phenotype Ontology gene annotations

Small indentation anterior to the insertion of the ear.

Genes with this phenotype in their diseases (67):
- ANK1 (ankyrin 1): 8p11.2 deletion syndrome (ORPHA:251066, frequent)
- B3GLCT (beta 3-glucosyltransferase): Peters plus syndrome (OMIM:261540, 18/49); Peters plus syndrome (ORPHA:709, frequent)
- BRPF1 (bromodomain and PHD finger containing 1): Distal deletion 3p syndrome (ORPHA:1620, occasional)
- CITED2 (Cbp/p300 interacting transactivator with ED-rich tail 2): Tetralogy of Fallot (ORPHA:3303, frequent)
- CPLX1 (complexin 1): Wolf-Hirschhorn syndrome (ORPHA:280, frequent); Wolf-Hirschhorn syndrome (OMIM:194190, frequent)
- CRELD1 (CRELD disulfide isomerase 1): Jeffries-Lakhani neurodevelopmental syndrome (OMIM:620771, 1/18)
- CTBP1 (C-terminal binding protein 1): Wolf-Hirschhorn syndrome (ORPHA:280, frequent); Wolf-Hirschhorn syndrome (OMIM:194190, frequent)
- DICER1 (dicer 1, ribonuclease III): global developmental delay - lung cysts - overgrowth - Wilms tumor syndrome (OMIM:618272, 1/2)
- EDNRA (endothelin receptor type A): mandibulofacial dysostosis with alopecia (OMIM:616367, 1/4)
- EIF2AK3 (eukaryotic translation initiation factor 2 alpha kinase 3): Wolcott-Rallison syndrome (OMIM:226980)
- EYA1 (EYA transcriptional coactivator and phosphatase 1): branchiootorenal syndrome 1 (OMIM:113650, 12/16); BOR syndrome (ORPHA:107, very frequent); branchiootic syndrome 1 (OMIM:602588); 2 more
- FBXO11 (F-box protein 11): intellectual developmental disorder with dysmorphic facies and behavioral abnormalities (OMIM:618089, 1/20)
- FGFR2 (fibroblast growth factor receptor 2): Beare-Stevenson cutis gyrata syndrome (OMIM:123790, 1/1)
- FGFRL1 (fibroblast growth factor receptor like 1): Wolf-Hirschhorn syndrome (OMIM:194190, frequent)
- FLNA (filamin A): Terminal osseous dysplasia-pigmentary defects syndrome (ORPHA:88630, occasional)
- FLT4 (fms related receptor tyrosine kinase 4): Tetralogy of Fallot (ORPHA:3303, frequent)
- FRYL (FRY like transcription coactivator): Pan-Chung-Bellen syndrome (OMIM:621049, 1/14)
- GATA4 (GATA binding protein 4): Tetralogy of Fallot (ORPHA:3303, frequent); tetralogy of fallot (OMIM:187500)
- GATA5 (GATA binding protein 5): Tetralogy of Fallot (ORPHA:3303, frequent)
- GATA6 (GATA binding protein 6): Tetralogy of Fallot (ORPHA:3303, frequent); tetralogy of fallot (OMIM:187500)
- GDF1 (growth differentiation factor 1): Tetralogy of Fallot (ORPHA:3303, frequent)
- GJA5 (gap junction protein alpha 5): Tetralogy of Fallot (ORPHA:3303, frequent)
- GPC3 (glypican 3): Simpson-Golabi-Behmel syndrome type 1 (OMIM:312870)
- GSC (goosecoid homeobox): short stature-auditory canal atresia-mandibular hypoplasia-skeletal anomalies syndrome (OMIM:602471, 2/4)
- H4C9 (H4 clustered histone 9): Tessadori-Van Haaften neurodevelopmental syndrome 4 (OMIM:619951, 3/3)
- HK1 (hexokinase 1): neurodevelopmental disorder with visual defects and brain anomalies (OMIM:618547, 1/7)
- HNRNPK (heterogeneous nuclear ribonucleoprotein K): Neurodevelopmental disorder-craniofacial dysmorphism-cardiac defect-skeletal anomalies syndrome due to a point mutation (ORPHA:453504, occasional); Neurodevelopmental disorder-craniofacial dysmorphism-cardiac defect-skeletal anomalies syndrome due to 9q21.3 microdeletion (ORPHA:352665, occasional)
- HYAL2 (hyaluronidase 2): Muggenthaler-Chowdhury-Chioza syndrome (OMIM:621063, 2/6)
- JAG1 (jagged canonical Notch ligand 1): Tetralogy of Fallot (ORPHA:3303, frequent); tetralogy of fallot (OMIM:187500)
- KAT6A (lysine acetyltransferase 6A): KAT6-related intellectual disability-craniofacial anomalies-cardiac defects syndrome (ORPHA:457193, occasional)
- KCNJ2 (potassium inwardly rectifying channel subfamily J member 2): Andersen-Tawil syndrome (OMIM:170390)
- KDM6A (lysine demethylase 6A): Kabuki syndrome 1 (OMIM:147920, 6/12)
- KDR (kinase insert domain receptor): Tetralogy of Fallot (ORPHA:3303, frequent)
- KMT2D (lysine methyltransferase 2D): choanal atresia-athelia-hypothyroidism-delayed puberty-short stature syndrome (OMIM:620186, 2/9); Kabuki syndrome 1 (OMIM:147920, 6/12)
- LETM1 (leucine zipper and EF-hand containing transmembrane protein 1): Wolf-Hirschhorn syndrome (ORPHA:280, frequent); Wolf-Hirschhorn syndrome (OMIM:194190, frequent)
- MED12 (mediator complex subunit 12): cholestasis-pigmentary retinopathy-cleft palate syndrome (OMIM:301068, 1/4); Hardikar syndrome (ORPHA:1415, very frequent)
- MED16 (mediator complex subunit 16): Guillouet-Gordon syndrome (OMIM:621220, 1/20)
- MID1 (midline 1): Opitz GBBB syndrome (ORPHA:2745, occasional)
- MITF (melanocyte inducing transcription factor): coloboma, osteopetrosis, microphthalmia, macrocephaly, albinism, and deafness (OMIM:617306, 1/2)
- NELFA (negative elongation factor complex member A): Wolf-Hirschhorn syndrome (ORPHA:280, frequent)
- NKX2-5 (NK2 homeobox 5): Tetralogy of Fallot (ORPHA:3303, frequent); tetralogy of fallot (OMIM:187500)
- NKX2-6 (NK2 homeobox 6): Tetralogy of Fallot (ORPHA:3303, frequent)
- NPHP3 (nephrocystin 3): Renal-Hepatic-Pancreatic Dysplasia 1 (OMIM:208540, 1/3)
- NSD2 (nuclear receptor binding SET domain protein 2): Wolf-Hirschhorn syndrome (ORPHA:280, frequent); Wolf-Hirschhorn syndrome (OMIM:194190, frequent)
- PAX1 (paired box 1): otofaciocervical syndrome 2 (OMIM:615560, 4/4)
- PIGG (phosphatidylinositol glycan anchor biosynthesis class G (EMM blood group)): Wolf-Hirschhorn syndrome (ORPHA:280, frequent)
- POLR1D (RNA polymerase I and III subunit D): Treacher Collins syndrome 2 (OMIM:613717, 1/4)
- PPP1CB (protein phosphatase 1 catalytic subunit beta): Noonan syndrome-like disorder with loose anagen hair 2 (OMIM:617506, 1/8)
- PPP2R3C (protein phosphatase 2 regulatory subunit B''gamma): XY type gonadal dysgenesis-associated anomalies syndrome (ORPHA:1770, very frequent)
- RAB23 (RAB23, member RAS oncogene family): RAB23-related Carpenter syndrome (OMIM:201000)
- RERE (arginine-glutamic acid dipeptide repeats): neurodevelopmental disorder with or without anomalies of the brain, eye, or heart (OMIM:616975, 1/10)
- SALL1 (spalt like transcription factor 1): Townes-Brocks syndrome 1 (OMIM:107480)
- SEPHS1 (selenophosphate synthetase 1): Ververi-Brady syndrome 2 (OMIM:621325, 1/5)
- SETD5 (SET domain containing 5): Distal deletion 3p syndrome (ORPHA:1620, occasional)
- SIX1 (SIX homeobox 1): branchiootorenal syndrome 1 (OMIM:113650, 12/16); BOR syndrome (ORPHA:107, very frequent); Branchiootic syndrome (ORPHA:52429, very frequent); 2 more
- SIX5 (SIX homeobox 5): BOR syndrome (ORPHA:107, very frequent); branchiootorenal syndrome 2 (OMIM:610896, 1/4)
- SPECC1L (sperm antigen with calponin homology and coiled-coil domains 1 like): SPECC1L-related hypertelorism syndrome (ORPHA:1519, frequent); Teebi hypertelorism syndrome 1 (OMIM:145420, 3/3)
- STAG2 (STAG2 cohesin complex component): Mullegama-Klein-Martinez syndrome (OMIM:301022, 1/1)
- TBX1 (T-box transcription factor 1): Tetralogy of Fallot (ORPHA:3303, frequent); tetralogy of fallot (OMIM:187500)
- TFAP2A (transcription factor AP-2 alpha): branchiooculofacial syndrome (OMIM:113620, 3/6); Branchio-oculo-facial syndrome (ORPHA:1297, very frequent)
- TRPM3 (transient receptor potential cation channel subfamily M member 3): neurodevelopmental disorder with hypotonia, dysmorphic facies, and skeletal anomalies, with or without seizures (OMIM:620224, 1/7)
- UBE2A (ubiquitin conjugating enzyme E2 A): X-linked intellectual disability, Nascimento type (ORPHA:163956, occasional)
- WBP11 (WW domain binding protein 11): vertebral, cardiac, tracheoesophageal, renal, and limb defects (OMIM:619227, 1/11)
- WHCR (Wolf-Hirschhorn syndrome): Wolf-Hirschhorn syndrome (OMIM:194190, frequent)
- XYLT2 (xylosyltransferase 2): Spondylo-ocular syndrome (ORPHA:85194, occasional)
- ZFPM2 (zinc finger protein, FOG family member 2): Tetralogy of Fallot (ORPHA:3303, frequent); tetralogy of fallot (OMIM:187500)
- ZNF462 (zinc finger protein 462): Weiss-Kruszka syndrome (OMIM:618619, 1/24)

Identifier: HP:0004467
Synonyms: Ear pit; Pit in front of the ear; Preauricular earpits; Preauricular fistulas; Preauricular pits; Preauricular sinus
Parent terms: is a Periauricular skin pits
